protein targeting to ER
Canis lupus familiaris, Gene Ontology annotations

The process of directing proteins towards the endoplasmic reticulum (ER) using signals contained within the protein. One common mechanism uses a 16- to 30-residue signal sequence, typically located at the N-terminus of the protein and containing positively charged amino acids followed by a continuous stretch of hydrophobic residues, which directs the ribosome to the ER membrane and initiates transport of the growing polypeptide across the ER membrane.

Identifier: GO:0045047
Synonyms: protein targeting to endoplasmic reticulum; protein-endoplasmic reticulum targeting; protein-ER targeting
Parent terms: is a protein targeting; is a establishment of protein localization to endoplasmic reticulum
Child terms with annotated genes: SRP-dependent cotranslational protein targeting to membrane (43); post-translational protein targeting to endoplasmic reticulum membrane (15)
Aspect: biological process
Evidence codes: IBA biological aspect of ancestor; IDA direct assay; IEA electronic annotation; IGI genetic interaction; IMP mutant phenotype; ISS sequence or structural similarity

Genes annotated directly (4):
- SRP54 (signal recognition particle 54): involved in, IMP PMID:16469117; ISS; IEA
- SEC61G (SEC61 translocon subunit gamma): involved in, IGI with UniProtKB:P35179 PMID:8107851; IEA
- SRPRB (SRP receptor subunit beta): involved in, IBA
- SEC61A1 (SEC61 translocon subunit alpha 1): involved in, IDA PMID:18480044

Genes annotated directly: involved in, IEA (5):
EDEM1, HERPUD1, SPCS3, VPS54, LOC119881676

Genes annotated directly: involved in, IBA; IEA (5):
SPCS1, SPCS2, SRPRA, ZFAND2A, ZFAND2B

Further genes annotated to more specific terms (49):
Canis lupus familiaris (dog) Metazoan signal recognition particle RNA (ENSCAFG00000041229.2, ENSCAFG00040022706.1, ENSCAFG00845019535.1), SRP68, RN7SL1, SGTB, LOC102151683, Canis lupus familiaris (dog) Metazoan signal recognition particle RNA (ENSCAFG00000045185.2, ENSCAFG00845007298.1), A0A8I3QGS6, Canis lupus familiaris (dog) Metazoan signal recognition particle RNA (ENSCAFG00000049651.2, ENSCAFG00030000723.1, ENSCAFG00040007484.1, ENSCAFG00845000305.1), Canis lupus familiaris (dog) Metazoan signal recognition particle RNA (ENSCAFG00000049202.2, ENSCAFG00030012750.1, ENSCAFG00040023163.1, ENSCAFG00845030746.1), SGTA, Canis lupus familiaris (dog) Metazoan signal recognition particle RNA (ENSCAFG00000042920.2, ENSCAFG00030013681.1, ENSCAFG00040013118.1, ENSCAFG00845027805.1), Canis lupus familiaris (dog) Metazoan signal recognition particle RNA (ENSCAFG00000042237.2, ENSCAFG00040017067.1, ENSCAFG00845006614.1), Canis lupus familiaris (dog) Metazoan signal recognition particle RNA (ENSCAFG00000042252.2, ENSCAFG00030010340.1, ENSCAFG00040007228.1, ENSCAFG00845023427.1), TRAM1L1, Canis lupus familiaris (dog) Metazoan signal recognition particle RNA (ENSCAFG00000042820.2, ENSCAFG00030012587.1, ENSCAFG00040019941.1, ENSCAFG00845030461.1), SRP19, Canis lupus familiaris (dog) Metazoan signal recognition particle RNA (ENSCAFG00000042373.2, ENSCAFG00030001011.1, ENSCAFG00845017372.1), Canis lupus familiaris (dog) Metazoan signal recognition particle RNA (ENSCAFG00030016144.1, ENSCAFG00845027950.1), SEC61A2, LOC102155595, BAG6, TRAM1, Canis lupus familiaris (dog) Metazoan signal recognition particle RNA (ENSCAFG00000042196.2, ENSCAFG00030020076.1, ENSCAFG00040019631.1, ENSCAFG00845026798.1), SEC62, SEC61B,
A0A8I3Q8C5, GET4, Canis lupus familiaris (dog) Metazoan signal recognition particle RNA (ENSCAFG00040017988.1, ENSCAFG00845027990.1), SRP9, CHMP4A, SEC63, SSR3, TRAM2, Canis lupus familiaris (dog) Metazoan signal recognition particle RNA (ENSCAFG00000055364.1, ENSCAFG00030000284.1, ENSCAFG00040002834.1, ENSCAFG00845002520.1), A0A8I3PEA7, Canis lupus familiaris (dog) Metazoan signal recognition particle RNA (ENSCAFG00000048994.2, ENSCAFG00030002007.1, ENSCAFG00040003592.1, ENSCAFG00845004844.1), Canis lupus familiaris (dog) Metazoan signal recognition particle RNA (ENSCAFG00000045780.2, ENSCAFG00040011603.1, ENSCAFG00845017566.1), SRP72, Canis lupus familiaris (dog) Metazoan signal recognition particle RNA (ENSCAFG00000041444.2, ENSCAFG00030013957.1, ENSCAFG00040017535.1, ENSCAFG00845028701.1), UBL4A, A0A8I3NW09, Canis lupus familiaris (dog) Metazoan signal recognition particle RNA (ENSCAFG00040018826.1, ENSCAFG00845029416.1), A0A8I3RQW3, Canis lupus familiaris (dog) Metazoan signal recognition particle RNA (ENSCAFG00000042153.2, ENSCAFG00845027846.1), SRP14, A0A8I3NZ58, A0A8I3PB37, HSPA5, Canis lupus familiaris (dog) Metazoan signal recognition particle RNA (ENSCAFG00000047230.2, ENSCAFG00030014736.1, ENSCAFG00040017318.1, ENSCAFG00845017955.1)
